Organism: Rattus norvegicus
Source: Rat Genome Database Pathway Ontology annotations
Evidence codes: IMP mutant phenotype

Genes annotated directly (2):
- Agtr2: IMP PMID:16380540
- Agt (angiotensinogen): IMP PMID:16380540

Pathway: angiotensin III signaling pathway via AT2 receptor
The role of angiotensin type 2 receptor is less well understood. In rats, angiotensin III can mediate natriuresis through the activation of receptor type 2.
Identifier: PW:0000531
Parent terms: is a angiotensin III signaling pathway
